# UHMK1

Organism: Homo sapiens
Source: miEAA, NPInter mature

microRNAs (158):
hsa-miR-103a-2-5p, hsa-miR-106a-3p, hsa-miR-106b-3p, hsa-miR-107, hsa-miR-10b-3p, hsa-miR-1178-3p, hsa-miR-124-3p, hsa-miR-1253, hsa-miR-1255a, hsa-miR-1255b-5p, hsa-miR-1266-5p, hsa-miR-1283, hsa-miR-130a-3p, hsa-miR-130b-3p, hsa-miR-1323, hsa-miR-137-3p, hsa-miR-138-1-3p, hsa-miR-138-2-3p, hsa-miR-141-3p, hsa-miR-142-3p, hsa-miR-145-3p, hsa-miR-148a-3p, hsa-miR-148b-3p, hsa-miR-151a-3p, hsa-miR-152-3p,
hsa-miR-15a-3p, hsa-miR-15b-3p, hsa-miR-16-1-3p, hsa-miR-17-3p, hsa-miR-181a-3p, hsa-miR-181b-5p, hsa-miR-181c-3p, hsa-miR-181d-5p, hsa-miR-1825, hsa-miR-185-3p, hsa-miR-186-3p, hsa-miR-187-3p, hsa-miR-18a-3p, hsa-miR-18b-3p, hsa-miR-195-3p, hsa-miR-19a-3p, hsa-miR-19b-1-5p, hsa-miR-200a-3p, hsa-miR-204-5p, hsa-miR-205-3p, hsa-miR-20a-3p, hsa-miR-20b-3p, hsa-miR-211-5p, hsa-miR-2113, hsa-miR-2117,
hsa-miR-2276-3p, hsa-miR-24-2-5p, hsa-miR-28-3p, hsa-miR-301a-3p, hsa-miR-301b-3p, hsa-miR-302a-3p, hsa-miR-302b-3p, hsa-miR-302c-3p, hsa-miR-302d-3p, hsa-miR-302e, hsa-miR-31-3p, hsa-miR-3142, hsa-miR-3149, hsa-miR-3179, hsa-miR-3183, hsa-miR-32-3p, hsa-miR-3200-3p, hsa-miR-3202, hsa-miR-324-3p, hsa-miR-335-3p, hsa-miR-340-3p, hsa-miR-345-5p, hsa-miR-34a-3p, hsa-miR-3666, hsa-miR-372-3p,
hsa-miR-373-3p, hsa-miR-374a-3p, hsa-miR-374b-3p, hsa-miR-376a-3p, hsa-miR-376b-3p, hsa-miR-377-3p, hsa-miR-379-3p, hsa-miR-380-3p, hsa-miR-424-3p, hsa-miR-4262, hsa-miR-4263, hsa-miR-4268, hsa-miR-4276, hsa-miR-4284, hsa-miR-4289, hsa-miR-4295, hsa-miR-4305, hsa-miR-4315, hsa-miR-449b-3p, hsa-miR-454-3p, hsa-miR-4735-3p, hsa-miR-493-3p, hsa-miR-497-3p, hsa-miR-500a-3p, hsa-miR-501-3p,
hsa-miR-503-3p, hsa-miR-503-5p, hsa-miR-510-5p, hsa-miR-513a-3p, hsa-miR-5195-3p, hsa-miR-519d-3p, hsa-miR-520a-3p, hsa-miR-520b-3p, hsa-miR-520c-3p, hsa-miR-520d-3p, hsa-miR-520e-3p, hsa-miR-520f-3p, hsa-miR-520g-3p, hsa-miR-520h, hsa-miR-524-3p, hsa-miR-526b-3p, hsa-miR-532-3p, hsa-miR-548a-3p, hsa-miR-548a-5p, hsa-miR-548b-3p, hsa-miR-548c-3p, hsa-miR-548d-3p, hsa-miR-548e-3p, hsa-miR-548f-3p, hsa-miR-548h-5p,
hsa-miR-548i, hsa-miR-548j-5p, hsa-miR-548k, hsa-miR-548l, hsa-miR-548o-3p, hsa-miR-548p, hsa-miR-548u, hsa-miR-548w, hsa-miR-548x-3p, hsa-miR-556-3p, hsa-miR-559, hsa-miR-5590-3p, hsa-miR-576-3p, hsa-miR-581, hsa-miR-590-3p, hsa-miR-599, hsa-miR-610, hsa-miR-621, hsa-miR-623, hsa-miR-625-3p, hsa-miR-641, hsa-miR-655-3p, hsa-miR-6835-3p, hsa-miR-6838-5p, hsa-miR-7-2-3p,
hsa-miR-875-3p, hsa-miR-888-3p, hsa-miR-9-3p, hsa-miR-93-3p, hsa-miR-942-5p, hsa-miR-943, hsa-miR-944, hsa-miR-96-3p
